Organism: Homo sapiens
Source: miEAA, NPInter mature

microRNAs (89):
hsa-miR-103a-2-5p, hsa-miR-1182, hsa-miR-1205, hsa-miR-1231, hsa-miR-124-3p, hsa-miR-1248, hsa-miR-125a-3p, hsa-miR-125b-2-3p, hsa-miR-1270, hsa-miR-1271-5p, hsa-miR-129-2-3p, hsa-miR-1290, hsa-miR-1321, hsa-miR-135a-3p, hsa-miR-141-3p, hsa-miR-1468-5p, hsa-miR-147a, hsa-miR-149-3p, hsa-miR-15a-3p, hsa-miR-15b-3p, hsa-miR-181a-2-3p, hsa-miR-182-3p, hsa-miR-186-3p, hsa-miR-1914-3p, hsa-miR-192-3p,
hsa-miR-193a-3p, hsa-miR-194-3p, hsa-miR-204-5p, hsa-miR-205-3p, hsa-miR-211-5p, hsa-miR-2115-3p, hsa-miR-215-5p, hsa-miR-216b-5p, hsa-miR-218-1-3p, hsa-miR-218-2-3p, hsa-miR-30a-3p, hsa-miR-30c-1-3p, hsa-miR-30e-3p, hsa-miR-3127-5p, hsa-miR-3148, hsa-miR-3162-5p, hsa-miR-3173-3p, hsa-miR-3197, hsa-miR-378a-3p, hsa-miR-378b, hsa-miR-378c, hsa-miR-379-3p, hsa-miR-382-3p, hsa-miR-422a, hsa-miR-424-3p,
hsa-miR-425-3p, hsa-miR-4257, hsa-miR-4274, hsa-miR-4280, hsa-miR-4299, hsa-miR-4301, hsa-miR-431-3p, hsa-miR-4316, hsa-miR-4458, hsa-miR-4500, hsa-miR-483-3p, hsa-miR-488-3p, hsa-miR-497-3p, hsa-miR-509-3-5p, hsa-miR-509-3p, hsa-miR-532-3p, hsa-miR-541-3p, hsa-miR-544a, hsa-miR-548a-3p, hsa-miR-548c-3p, hsa-miR-559, hsa-miR-562, hsa-miR-589-3p, hsa-miR-598-3p, hsa-miR-607,
hsa-miR-620, hsa-miR-623, hsa-miR-626, hsa-miR-628-3p, hsa-miR-637, hsa-miR-641, hsa-miR-644a, hsa-miR-657, hsa-miR-664a-3p, hsa-miR-891a-5p, hsa-miR-9-3p, hsa-miR-942-5p, hsa-miR-96-3p, hsa-miR-98-5p

microRNA set: LDB3
